Disease: Anterior uveitis
Species: Homo sapiens
Database: DisGeNET, all sources
UMLS: C0042165
Class: Disease or Syndrome

Score 0.1 to 0.3 (17):
- CCL2 (C-C motif chemokine ligand 2)
- C3 (complement C3)
- CD59 (CD59 molecule (CD59 blood group))
- CCR1 (C-C motif chemokine receptor 1)
- CCR5 (C-C motif chemokine receptor 5)
- NOS2 (nitric oxide synthase 2)
- CCL3 (C-C motif chemokine ligand 3)
- HLA-DRB1 (major histocompatibility complex, class II, DR beta 1)
- HLA-B (major histocompatibility complex, class I, B)
- IL6 (interleukin 6)
- IL23R (interleukin 23 receptor)
- IL6R (interleukin 6 receptor)
- MIF (macrophage migration inhibitory factor)
- IL19 (interleukin 19)
- ERAP1 (endoplasmic reticulum aminopeptidase 1)
- INAVA (innate immunity activator)
- LACC1 (laccase domain multifunctional purine nucleosidase 1)

Score below 0.1, mostly text-mined (36):
- TNF (tumor necrosis factor)
- CFH (complement factor H)
- TLR2 (toll like receptor 2)
- TLR4 (toll like receptor 4)
- MIR146A (microRNA 146a)
- CFB (complement factor B)
- SERPING1 (serpin family G member 1)
- C4A (complement C4A (Chido/Rodgers blood group))
- C4B (complement C4B (Chido/Rodgers blood group))
- CRP (C-reactive protein)
- CTLA4 (cytotoxic T-lymphocyte associated protein 4)
- HLA-A (major histocompatibility complex, class I, A)
- IL1B (interleukin 1 beta)
- IL2 (interleukin 2)
- CXCL8 (C-X-C motif chemokine ligand 8)
- IL17A (interleukin 17A)
- IRF5 (interferon regulatory factor 5)
- LTA (lymphotoxin alpha)
- SERPINA1 (serpin family A member 1)
- CCL5 (C-C motif chemokine ligand 5)
- SOD2 (superoxide dismutase 2)
- STAT4 (signal transducer and activator of transcription 4)
- TGFB2 (transforming growth factor beta 2)
- TNFRSF1A (TNF receptor superfamily member 1A)
- TNFRSF1B (TNF receptor superfamily member 1B)
- PCLAF (PCNA clamp associated factor)
- BTG3 (BTG anti-proliferation factor 3)
- PTPN22 (protein tyrosine phosphatase non-receptor type 22)
- IL37 (interleukin 37)
- IL17D (interleukin 17D)
- BLTP1 (bridge-like lipid transfer protein family member 1)
- RBM45 (RNA binding motif protein 45)
- IL27 (interleukin 27)
- MIR125A (microRNA 125a)
- MIR155 (microRNA 155)
- C4B_2 (complement component 4B (Chido/Rodgers blood group), copy 2)
